Gene set: PMC6121366 F6
Species: Homo sapiens
Database: Enrichr library PFOCR Pathways 2023
Study: PMC6121366
Set type: genes read from a pathway figure of a published paper
Resource: https://pfocr.wikipathways.org/

Genes (18):
CASP9 BID CDK2 CASP3 ATR RAD21 ATM SMAD4 FAS MDM2 SKP2 PCNA CDK7 TSC2 PTEN PERP BUB3 BAX
